# deoxyhypusine monooxygenase activity

Organism: Candida albicans SC5314
Source: Gene Ontology annotations
Aspect: molecular function
Evidence codes: IBA biological aspect of ancestor

Catalysis of the reaction: protein N6-(4-aminobutyl)-L-lysine + donor-H2 + O2 = protein N6-((R)-4-amino-2-hydroxybutyl)-L-lysine + acceptor + H2O.

Genes annotated directly (1):
- CAALFM_C207290WA (deoxyhypusine monooxygenase): enables, IBA

Identifier: GO:0019135
Synonyms: deoxyhypusine hydroxylase activity
Parent terms: is a monooxygenase activity; is a oxidoreductase activity, acting on paired donors, with incorporation or reduction of molecular oxygen; is a catalytic activity, acting on a protein
